Organism: Homo sapiens
Source: DisGeNET, all sources
Class: Disease or Syndrome

Score 0.3 or more (2):
SLC4A4, SLC4A1

Score 0.1 to 0.3 (7):
- ALDOB (aldolase, fructose-bisphosphate B)
- CYP11B2 (cytochrome P450 family 11 subfamily B member 2)
- FBN1 (fibrillin 1)
- GATA3 (GATA binding protein 3)
- OCRL (OCRL inositol polyphosphate-5-phosphatase)
- PC (pyruvate carboxylase)
- UQCC2 (ubiquinol-cytochrome c reductase complex assembly factor 2)

Score below 0.1, mostly text-mined (4):
- RBFOX2 (RNA binding fox-1 homolog 2)
- MRGPRF (MAS related GPR family member F)
- EHHADH (enoyl-CoA hydratase and 3-hydroxyacyl CoA dehydrogenase)
- SLC9A3 (solute carrier family 9 member A3)

Disease: Renal Tubular Acidosis, Type II
UMLS: C0268435
